Relations of Homo sapiens TSEN34 in curated interaction databases, through Pathway Commons

TSEN34 interacts with APEX1 (BioGRID) [PMID 28986522]; AR (BIND/BioGRID) [PMID 16137620, 32814769]; ARMCX3 (BioGRID) [PMID 22863883]; ASF1A (BioGRID) [PMID 34079125]; ATF2 (BIND) [PMID 15546613]; BCAR1 (BioGRID) [PMID 22863883]; BCAT1 (BioGRID) [PMID 35831314]; BLVRA (BIND) [PMID 16137620]; CARM1 (BIND) [PMID 16137620]; CDC6 (BIND) [PMID 16109380]; CLDN11 (BIND) [PMID 15924147]; CLP1 (BioGRID) [PMID 15109492, 33961781]; CREBBP (BIND) [PMID 15829968]; CTNNB1 (BIND) [PMID 15829968]; E2F4 (BIND) [PMID 11799067, 15525513, 15782160]; EP300 (BIND) [PMID 16137620]; EYA3 (BioGRID) [PMID 27432908]; FBXW11 (BioGRID) [PMID 25515538]; FBXW7 (BioGRID) [PMID 25720964]; FZR1 (BioGRID) [PMID 33306668]; GABPA (BioGRID) [PMID 22863883]; GLG1 (BioGRID) [PMID 35831314]; GNE (BioGRID) [PMID 22863883]; HMGA1 (BIND) [PMID 15924147]; HNF4A (BIND) [PMID 14988562].
TSEN34 interacts with HNRNPD (BioGRID) [PMID 15231747]; JUN (BIND) [PMID 15546613]; KAT5 (BIND) [PMID 15829968]; L1TD1 (IntAct/BioGRID) [PMID 26496610]; LARP7 (BioGRID) [PMID 29845934]; MAX (BIND) [PMID 12808131]; MBD3 (BIND) [PMID 14633992]; MCM5 (BIND) [PMID 16109380]; MECP2 (BIND) [PMID 14633992]; MED1 (BIND) [PMID 16137620]; METTL3 (IntAct/BioGRID) [PMID 29507755]; MYC (BIND) [PMID 12808131]; NCOA1 (BIND) [PMID 16137620]; NCOA2 (BIND) [PMID 16137620]; NCOA3 (BIND) [PMID 16137620]; ORC1 (BIND) [PMID 16109380]; ORC2 (BIND) [PMID 15910003, 16109380]; ORC4 (BIND) [PMID 16109380]; PITHD1 (BioGRID) [PMID 35831314]; PLEKHA4 (BioGRID) [PMID 31091453]; POLR2A (BIND) [PMID 15899964]; PRKCB (IntAct/BioGRID) [PMID 31980649]; PTPN3 (BioGRID) [PMID 28675297]; RAB3GAP1 (BioGRID) [PMID 22863883]; RAB3GAP2 (BioGRID) [PMID 22863883].
TSEN34 interacts with RBL2 (BIND) [PMID 15525513]; RIGI (BioGRID) [PMID 32513696]; RUVBL1 (BIND) [PMID 15829968]; SERPINB13 (BIND) [PMID 15829968]; SNX27 (BioGRID) [PMID 34315543]; SOX15 (BioGRID) [PMID 35831314]; SP1 (BIND) [PMID 15838506]; SSB (BioGRID) [PMID 35271311]; TAF1 (BIND) [PMID 12808131, 15899964, 15988478]; TBP (BIND) [PMID 16137620]; TP53 (BIND) [PMID 16009130]; TP73 (BIND) [PMID 15893728]; TSEN15 (IntAct/BioGRID) [PMID 15109492, 28514442, 33961781]; TSEN2 (IntAct/BioGRID) [PMID 15109492, 28514442, 33961781]; TSEN54 (BioGRID) [PMID 15109492]; XRCC5 (BIND) [PMID 15910003].
TSEN34 is in a complex with CLP1 (IntAct/CORUM) [PMID 14681455, 15109492, 17495927, 24766809, 34584079]; TSEN15 (IntAct/CORUM) [PMID 14681455, 15109492, 17495927, 24766809, 34584079]; TSEN2 (IntAct/CORUM) [PMID 14681455, 15109492, 17495927, 24766809, 34584079]; TSEN54 (IntAct/CORUM) [PMID 14681455, 15109492, 17495927, 24766809, 34584079].